microRNA set: UGUCUCU
Species: Homo sapiens
Database: miEAA, miRBase Seed family mature

microRNAs (1):
- hsa-miR-6818-3p
